R3HDML (Homo sapiens): relations recorded in MSigDB transcription factor motif sets

R3HDML has its expression controlled by LEF1; MAZ; NF1; SMAD3.